Organism: Homo sapiens
Source: Harmonizome dataset CCLE Cell Line Proteomics
Set type: cell line
Association: gene-cell line associations by differential expression of genes across cell lines
Measurement: protein expression by mass spectrometry

Genes (343):
POMK, GSTM3, SPRYD7, TGS1, ATP6V0C, ADARB1, MORC2, TBX3, TIAM2, UVRAG, HMGCR, KLHL7, PHAF1, COX6B1, RDH11, IQGAP2, BACC1, CENPP, REXO4, RNF6, RANBP9, DBNL, HLA-DMB, ATP5F1B, CEP55,
HSD17B8, MYC, SNRNP48, ZFHX3, MRFAP1, PPFIA3, INCENP, MRPL57, ACTN1, WDR4, ACBD7, PHLDB3, MRPL22, P4HB, HEXIM2, CHCHD1, HAT1, SIL1, CD58, CASP8AP2, RPP30, ANKRD27, ARHGAP35, TCHP, CANX,
SLC66A2, BCAR1, FTSJ1, GLG1, CGAS, MACF1, FAM3A, USP14, GBF1, PIN1, PRDX6, KIF7, SEPTIN6, KRT23, PRDM10, BRD7, CYBA, ABCB7, TANGO2, FAF1, EXOC3, PRICKLE4, CDC23, TNNC2, EFNB2,
MAP2, AP1M2, DNAJC7, PLA2G4A, NOS3, S100P, LSAMP, PI4KA, ALDH5A1, NCAPD3, SLC12A5, CARD10, HNRNPA1, CNBP, SAC3D1, SETDB2, CMTR1, MRPL53, MEX3D, HLA-C, RIPK2, POC1B-GALNT4, VGF, MED13L, SCO2,
ADGRG1, TRIT1, CPSF2, COX6C, HPDL, BPTF, PLEC, PHRF1, ZFPL1, TCHH, ESS2, GEMIN5, EPCAM, PSME3, PSD3, RPL7, RBM47, SIK3, GAS6, RB1, NSUN3, PFAS, AP5B1, GNB1, MTHFD1,
NAA30, ATAD2B, MRPL14, RIOK1, ETFA, HLTF, QPRT, HCCS, IFI30, DHX9, MAP3K2, GINS2, SP4, SUMO1, SOX13, ALDH3B1, SACK1B, PPP4C, RER1, HLA-DPA1, VPS53, ADSS2, NFYA, UBR3, NOVA1,
EFCAB14, ANAPC7, GATAD2A, TRIP4, MAN1B1, BECN1, QPCTL, ADGRF1, FAM110A, GLRX2, TGFB1, H1-4, MAPRE1, FSD1L, FITM2, TRIM2, ATP6V1B2, PSPC1, POLR1B, RPTOR, FLT4, OVCA2, GEMIN4, PIBF1, PCYOX1L,
LPGAT1, RPF2, CREG1, GPHRB, PHYKPL, BRWD1, CDK5RAP2, NIPBL, ACSF2, PRPF40A, SYNE3, ARHGAP15, AHNAK2, UBIAD1, NEMF, ANAPC11, ITGA1, MBTPS2, HPS5, HNMT, ANKRD44, TPM4, SNAPIN, RMND5A, PTPN18,
LGALS9, OFD1, ZKSCAN4, LRCH1, NUP93, PPWD1, IBA57, GDAP1, BRMS1L, TMEM11, DSTYK, DST, AASDHPPT, JUNB, FASTKD1, HCFC1, PIN4, GAB1, SFPQ, TRPS1, GOLGB1, SPP1, ESCO2, WWP1, CDC25C,
SH3BP4, CLN6, CXCR4, NHSL1, CBFA2T3, ANLN, TPST2, BZW2, AHNAK, CCDC28A, TAX1BP1, VCP, VTI1B, TPM1, BPNT1, OGA, IMMP1L, RMDN1, RSBN1L, NUP188, TJAP1, EGFR, EHHADH, COMMD3-BMI1, MTFR2,
PHF20L1, CHD6, ARHGAP5, GABARAPL1, USP33, HSPA1A, RPS28, LEF1, MAGOHB, AFG2A, PRIM2, KIF13A, MRTFA, PABPN1, CHP1, DHRS7B, DIP2B, ARNT, ACADS, ARFIP2, LENG9, PSMD7, RAB21, SF3B2, PXN,
ELP1, CCDC137, DCTN3, SAR1B, USF2, PANK1, GMPS, KLF12, ZNHIT2, VPS33A, EIF4ENIF1, TOR1B, SPTBN4, GPX4, SMARCAD1, PPP4R3B, BUB3, MRPS6, MYO6, SRRM2, MED7, MX2, NAAA, CAMK2G, IL18,
C1orf174, ATP2C1, CNGB1, TUBG1, ELAVL4, KIF15, SAMM50, APOBEC3C, MDM2, GHDC, USP15, MPP1, AKR7A3, ZNF408, DUSP12, UBE2N, SHROOM3, ZKSCAN8, CNOT4, UBE2T, CARMIL2, DDAH2, IKZF2, IKBKB, WDR89,
ABHD16A, UBE3A, CEBPA, COX5B, PHF12, CCDC12, DAG1, WDR12, GORASP1, CUX1, UFL1, DLG1, P3H4, BRD4, EXOSC7, MAST2, ID3, EPN1

Set: MSTO211H_PLEURA
Pleural Mesothelioma, Biphasic Type cell line (Cancer Cell Line Encyclopedia)
Link: https://depmap.org/portal/cell_line/MSTO211H_PLEURA
